Lactobacillus delbrueckii subsp. bulgaricus ATCC 11842 = JCM 1002: curated Gene Ontology annotations
Source: UniProt-GOA
Evidence codes: IDA direct assay; ISS sequence or structural similarity

cell envelope (cellular component, GO:0030313)
- pepIP (Proline iminopeptidase): located in, ISS

lactate metabolic process (biological process, GO:0006089)
- ldhA (D-lactate dehydrogenase): involved in, IDA PMID:36240758

trans, trans-farnesyl diphosphate biosynthetic process (biological process, GO:0045337)
- crtE (Farnesyl diphosphate synthase): involved in, IDA PMID:23493556

(2E,6E)-farnesyl diphosphate synthase activity (molecular function, GO:0004337)
- crtE: enables, IDA PMID:23493556

D-lactate dehydrogenase (NAD+) activity (molecular function, GO:0008720)
- ldhA: enables, IDA (part of lactate metabolic process; has input pyruvate; has output (R)-lactate) PMID:36240758

aminopeptidase activity (molecular function, GO:0004177)
- pepIP: enables, ISS
